autosomal dominant nocturnal frontal lobe epilepsy
Homo sapiens, Rat Genome Database disease ontology annotations

A frontal lobe epilepsy that is characterized by autosomal dominant inheritance with childhood onset of clusters of brief nocturnal motor seizures with hyperkinetic or tonic manifestations.

Identifier: DOID:0060681
Synonyms: ADNFLE; autosomal dominant epilepsy; ENFL; FAMILIAL SLEEP-RELATED HYPERMOTOR EPILEPSY; nocturnal epilepsy, frontal lobe type; nocturnal frontal lobe epilepsy
Parent terms: is a autosomal dominant disease; is a frontal lobe epilepsy
Child terms with annotated genes: autosomal dominant nocturnal frontal lobe epilepsy 1 (1); autosomal dominant nocturnal frontal lobe epilepsy 3 (1); autosomal dominant nocturnal frontal lobe epilepsy 4 (1); autosomal dominant nocturnal frontal lobe epilepsy 5 (3)
Evidence codes: IAGP association of genotype and phenotype

Genes annotated directly (12):
- CHRNA2 (cholinergic receptor nicotinic alpha 2 subunit): IAGP from ClinVar PMID:16199547; IAGP from ClinVar PMID:17576681; IAGP from ClinVar PMID:28492532
- CHRNA4 (cholinergic receptor nicotinic alpha 4 subunit): IAGP from ClinVar PMID:10563623; IAGP from ClinVar PMID:17576681; IAGP from ClinVar PMID:19628475; 4 more
- CHRNB2 (cholinergic receptor nicotinic beta 2 subunit): IAGP PMID:11104662; IAGP from ClinVar PMID:16199547; IAGP from ClinVar PMID:17576681; 2 more
- CRH (corticotropin releasing hormone): IAGP from ClinVar PMID:23086396
- DEPDC5 (DEP domain containing 5, GATOR1 subcomplex subunit): IAGP from ClinVar PMID:24283814; IAGP from ClinVar PMID:25741868
- GABRG2 (gamma-aminobutyric acid type A receptor subunit gamma2): IAGP from ClinVar; IAGP from ClinVar PMID:25741868
- LGI1 (leucine rich glioma inactivated 1): IAGP from ClinVar PMID:25741868
- MTOR (mechanistic target of rapamycin kinase): IAGP from ClinVar PMID:28492532
- OPLAH (5-oxoprolinase, ATP-hydrolysing): IAGP from ClinVar PMID:25741868
- PRIMA1 (proline rich membrane anchor 1): IAGP from ClinVar PMID:17576681; IAGP from ClinVar PMID:25741868; IAGP from ClinVar PMID:26339676; 1 more
- SMARCA2 (SWI/SNF related BAF chromatin remodeling complex subunit ATPase 2): IAGP from ClinVar PMID:25741868
- TBC1D24 (TBC1 domain family member 24): IAGP from ClinVar PMID:27541164

Genes annotated directly: IAGP from ClinVar (4):
KCNQ2, SCN1A, TSC1, NPRL3

Further genes annotated to more specific terms (3):
KCNT1, KCTD13, SPAG1
